Compound: PD089889
Species: Homo sapiens
Database: Probes & Drugs

Targets (4):
- DRD1 (dopamine receptor D1): biochemical pActivity 4.92
- DRD2 (dopamine receptor D2): cellular pActivity 5.4
- DRD3 (dopamine receptor D3): cellular pActivity 4.66
- DRD4 (dopamine receptor D4): cellular pActivity 6.44
